alpha-1,6-mannosyltransferase activity (GO:0000009)
Homo sapiens, miEAA, GO Annotations indirect mature

microRNAs (1):
hsa-miR-335-5p
